Organism: Mus musculus
Source: miEAA, miRPathDB GO Molecular function mature

microRNAs (4):
mmu-miR-2861, mmu-miR-344-3p, mmu-miR-344c-3p, mmu-miR-1843a-3p

microRNA set: kinase binding
